Organism: Homo sapiens
Source: miEAA, miRWalk Pathways mature

microRNAs (163):
hsa-let-7g-5p, hsa-miR-744-5p, hsa-miR-10a-5p, hsa-miR-330-3p, hsa-miR-877-5p, hsa-miR-30e-5p, hsa-miR-1237-3p, hsa-miR-374b-5p, hsa-miR-34a-5p, hsa-miR-324-5p, hsa-let-7c-5p, hsa-miR-195-5p, hsa-miR-106b-5p, hsa-let-7a-5p, hsa-miR-378a-3p, hsa-miR-1301-3p, hsa-miR-671-5p, hsa-miR-30a-3p, hsa-miR-181d-5p, hsa-miR-3188, hsa-miR-192-5p, hsa-miR-455-3p, hsa-miR-1914-5p, hsa-miR-197-3p, hsa-miR-769-3p,
hsa-miR-425-5p, hsa-miR-20a-5p, hsa-miR-222-3p, hsa-miR-183-5p, hsa-miR-501-5p, hsa-miR-941, hsa-miR-128-3p, hsa-miR-766-3p, hsa-miR-100-5p, hsa-miR-23a-3p, hsa-miR-185-5p, hsa-miR-3176, hsa-miR-218-5p, hsa-miR-196a-5p, hsa-miR-1307-3p, hsa-miR-1180-3p, hsa-miR-33a-5p, hsa-miR-32-5p, hsa-miR-30b-5p, hsa-miR-22-3p, hsa-miR-204-5p, hsa-miR-30d-5p, hsa-miR-18a-3p, hsa-miR-25-5p, hsa-miR-17-3p,
hsa-miR-27a-3p, hsa-miR-16-5p, hsa-miR-30c-5p, hsa-miR-23b-3p, hsa-miR-361-5p, hsa-miR-140-3p, hsa-miR-3200-3p, hsa-miR-421, hsa-miR-1226-3p, hsa-miR-1260b, hsa-miR-636, hsa-miR-26a-5p, hsa-miR-505-3p, hsa-miR-191-5p, hsa-miR-196b-3p, hsa-miR-27b-3p, hsa-miR-99b-5p, hsa-miR-181b-5p, hsa-miR-454-3p, hsa-miR-99a-5p, hsa-miR-1296-5p, hsa-miR-331-3p, hsa-miR-1247-5p, hsa-miR-106b-3p, hsa-miR-652-3p,
hsa-miR-15b-5p, hsa-miR-29b-3p, hsa-miR-93-3p, hsa-miR-26b-5p, hsa-miR-328-3p, hsa-miR-182-3p, hsa-miR-1227-3p, hsa-miR-31-5p, hsa-miR-148a-3p, hsa-miR-760, hsa-miR-99b-3p, hsa-miR-422a, hsa-miR-576-5p, hsa-miR-29a-3p, hsa-miR-940, hsa-miR-615-3p, hsa-miR-139-5p, hsa-miR-193a-5p, hsa-miR-149-5p, hsa-miR-301a-3p, hsa-miR-330-5p, hsa-miR-132-3p, hsa-miR-130b-5p, hsa-miR-503-5p, hsa-miR-378c,
hsa-miR-221-3p, hsa-miR-221-5p, hsa-miR-22-5p, hsa-miR-361-3p, hsa-miR-193b-3p, hsa-miR-30e-3p, hsa-let-7d-5p, hsa-miR-935, hsa-miR-181a-5p, hsa-miR-769-5p, hsa-miR-335-5p, hsa-miR-10b-5p, hsa-miR-320a-3p, hsa-miR-93-5p, hsa-miR-193b-5p, hsa-miR-1229-3p, hsa-miR-92a-3p, hsa-miR-124-3p, hsa-miR-125a-5p, hsa-miR-3615, hsa-miR-505-5p, hsa-miR-1915-5p, hsa-miR-1-3p, hsa-miR-215-5p, hsa-miR-155-5p,
hsa-miR-484, hsa-miR-339-3p, hsa-let-7e-5p, hsa-miR-324-3p, hsa-miR-3605-3p, hsa-miR-92b-3p, hsa-miR-24-3p, hsa-miR-96-5p, hsa-miR-3943, hsa-miR-423-5p, hsa-let-7b-5p, hsa-miR-346, hsa-miR-103a-3p, hsa-miR-502-3p, hsa-miR-1250-5p, hsa-miR-1303, hsa-miR-98-5p, hsa-miR-182-5p, hsa-miR-186-5p, hsa-miR-21-5p, hsa-miR-125b-5p, hsa-miR-342-3p, hsa-miR-25-3p, hsa-miR-504-5p, hsa-miR-17-5p,
hsa-miR-30a-5p, hsa-miR-20a-3p, hsa-miR-19b-3p, hsa-miR-7-5p, hsa-miR-107, hsa-miR-877-3p, hsa-miR-18a-5p, hsa-miR-196a-3p, hsa-miR-320b, hsa-miR-590-3p, hsa-miR-296-3p, hsa-miR-423-3p, hsa-miR-92a-1-5p

microRNA set: WP477 Cytoplasmic Ribosomal Proteins
